# Sotos syndrome

Organism: Homo sapiens
Source: DISEASES (Jensen lab), knowledge channel; confidence from 1 to 5

A syndrome that occurs rarely and is characterized by excessive physical growth during the first 2 to 3 years of life and that has material basis in heterozygous mutation in the NSD1 gene or deletion in the chromosome region 5q35 that includes the NSD1 gene.

Genes annotated directly (1):
- NSD1 (nuclear receptor binding SET domain protein 1): confidence 5, MedlinePlus

Identifier: DOID:0112103
Synonyms: cerebral gigantism; cerebral gigantisms; chromosome 5q35 deletion syndrome; NSD1-RELATED CONDITION; NSD1-RELATED DISORDERS; Soto's syndrome
Parent terms: is a autosomal dominant disease; is a chromosomal disease; is a syndrome; is a Multiple Abnormalities
